Norovirus Hu/GII.4/NIHIC28.4/2012/USA capsid protein VP1 (gene: VP1)
Homo sapiens, Enrichr library Virus-Host PPI P-HIPSTer 2020

Set type: human proteins that interact, or are predicted to interact, with a virus or viral protein
Resource: http://phipster.org/

Genes (55):
- FN1 (fibronectin 1)
- MSN (moesin)
- NPM1 (nucleophosmin 1)
- BRCA1 (BRCA1 DNA repair associated)
- UBD (ubiquitin like modifier D)
- THBS1 (thrombospondin 1)
- VCAM1 (vascular cell adhesion molecule 1)
- EP300 (EP300 lysine acetyltransferase)
- AP2A1 (adaptor related protein complex 2 subunit alpha 1)
- EGFR (epidermal growth factor receptor)
- TRIM21 (tripartite motif containing 21)
- ERBB3 (erb-b2 receptor tyrosine kinase 3)
- CDK2 (cyclin dependent kinase 2)
- YWHAZ (tyrosine 3-monooxygenase/tryptophan 5-monooxygenase activation protein zeta)
- HSPA5 (heat shock protein family A (Hsp70) member 5)
- SRC (SRC proto-oncogene, non-receptor tyrosine kinase)
- LILRB1 (leukocyte immunoglobulin like receptor B1)
- TERF2 (telomeric repeat binding factor 2)
- SFN (stratifin)
- SQSTM1 (sequestosome 1)
- TRIB3 (tribbles pseudokinase 3)
- BAG3 (BAG cochaperone 3)
- STAT3 (signal transducer and activator of transcription 3)
- APP (amyloid beta precursor protein)
- TERF1 (telomeric repeat binding factor 1)
- EZR (ezrin)
- GRK2 (G protein-coupled receptor kinase 2)
- PSMB6 (proteasome 20S subunit beta 6)
- IGSF8 (immunoglobulin superfamily member 8)
- ITGA4 (integrin subunit alpha 4)
- YWHAH (tyrosine 3-monooxygenase/tryptophan 5-monooxygenase activation protein eta)
- PFAS (phosphoribosylformylglycinamidine synthase)
- YWHAE (tyrosine 3-monooxygenase/tryptophan 5-monooxygenase activation protein epsilon)
- HLA-A (major histocompatibility complex, class I, A)
- YWHAG (tyrosine 3-monooxygenase/tryptophan 5-monooxygenase activation protein gamma)
- SIRT1 (sirtuin 1)
- RELA (RELA proto-oncogene, NF-kB subunit)
- B2M (beta-2-microglobulin)
- TARS1 (threonyl-tRNA synthetase 1)
- ELAVL1 (ELAV like RNA binding protein 1)
- PIK3R1 (phosphoinositide-3-kinase regulatory subunit 1)
- ERBB2 (erb-b2 receptor tyrosine kinase 2)
- LGALS1 (galectin 1)
- SUMO2 (small ubiquitin like modifier 2)
- NEDD8 (NEDD8 ubiquitin like modifier)
- CD8A (CD8 subunit alpha)
- GRB2 (growth factor receptor bound protein 2)
- FLNA (filamin A)
- ATM (ATM serine/threonine kinase)
- STAT1 (signal transducer and activator of transcription 1)
- YWHAQ (tyrosine 3-monooxygenase/tryptophan 5-monooxygenase activation protein theta)
- SUMO1 (small ubiquitin like modifier 1)
- CSNK2A1 (casein kinase 2 alpha 1)
- CTNNB1 (catenin beta 1)
- YWHAB (tyrosine 3-monooxygenase/tryptophan 5-monooxygenase activation protein beta)
